Compound: AKS-19
Species: Homo sapiens
Database: Probes & Drugs

Targets (5):
- CHRM1 (cholinergic receptor muscarinic 1): biochemical pActivity 5.37
- CHRM2 (cholinergic receptor muscarinic 2): biochemical pActivity 5.37
- CHRM3 (cholinergic receptor muscarinic 3): biochemical pActivity 5.37
- CHRM4 (cholinergic receptor muscarinic 4): biochemical pActivity 5.37
- CHRM5 (cholinergic receptor muscarinic 5): biochemical pActivity 5.37
